Set: PMC7965852 F2
Species: Homo sapiens
Database: Enrichr library PFOCR Pathways 2023
Study: PMC7965852
Set type: genes read from a pathway figure of a published paper
Resource: https://pfocr.wikipathways.org/

Genes (14):
- IGF1R (insulin like growth factor 1 receptor)
- HGF (hepatocyte growth factor)
- BCL2 (BCL2 apoptosis regulator)
- GAS6 (growth arrest specific 6)
- CXCL12 (C-X-C motif chemokine ligand 12)
- IL6 (interleukin 6)
- EGF (epidermal growth factor)
- HBEGF (heparin binding EGF like growth factor)
- TGFA (transforming growth factor alpha)
- REST (RE1 silencing transcription factor)
- SERPINB2 (serpin family B member 2)
- EZH2 (enhancer of zeste 2 polycomb repressive complex 2 subunit)
- IGF1 (insulin like growth factor 1)
- CDH2 (cadherin 2)
